Organism: Homo sapiens
Source: MSigDB 2026.2.Hs, GO cellular component

Members (45):
COL8A2, EMILIN3, MFAP5, COL6A2, VTN, ADAMTSL4, COL6A3, COL8A1, MFAP3, COL16A1, EMILIN2, LTBP3, MFAP4, LTBP4, FBN1, BGN, LTBP1, VCAN, COL6A1, LTBP2, HSPG2, LOXL3, EMILIN1, EFEMP2, LOXL2,
ADAMTSL5, DCN, COL18A1, FBLN7, MMRN1, LOX, FBN2, ELN, LOXL1, TGFBI, LOXL4, MFAP2, ADAMTSL3, FBLN1, MMRN2, FBLN2, THSD4, FBLN5, MFAP1, EFEMP1

Gene set: GOCC_ELASTIC_FIBER
elastic fiber
Exact source: GO:0071953
